# Joubert syndrome 10

Organism: Homo sapiens
Source: Alliance of Genome Resources disease annotations
Evidence codes: IAGP association of genotype and phenotype

A Joubert syndrome that has material basis in X-linked recessive inheritance of mutation in the OFD1 gene on chromosome Xp22.2.

Associated genes (1):
- OFD1 (OFD1 centriole and centriolar satellite protein): implicated, IAGP PMID:16783569; IAGP PMID:19800048; IAGP

Identifier: DOID:0110981
Synonyms: JBTS10
Parent terms: is a Joubert syndrome; is a X-linked recessive disease; is a Muscle Hypotonia
